nitrite transport
Escherichia coli K-12, Gene Ontology annotations

The directed movement of nitrite into, out of or within a cell, or between cells, by means of some agent such as a transporter or pore.

Identifier: GO:0015707
Parent terms: is a inorganic anion transport; is a nitrogen compound transport
Aspect: biological process
Evidence codes: EXP inferred from experiment; IEA electronic annotation; IMP mutant phenotype

Genes annotated directly (3):
- narK (nitrate:nitrite antiporter NarK): involved in, IMP PMID:2045360; IEA
- narU (nitrate/nitrite transporter NarU): acts upstream of or within, EXP PMID:11967075; EXP PMID:9037773 | involved in, IEA
- nirC (nitrite transporter NirC): involved in, EXP PMID:18691156
